# solution

Organism: Homo sapiens
Source: Harmonizome dataset GeneRIF Biological Term Annotations
Set type: biological term
Association: gene-biological term associations from literature-supported statements describing functions of genes
Measurement: association by literature curation

Genes (355):
ABL1, ABRACL, ACO1, ACTN1, AFDN, AGER, AIRE, ALB, AMELX, ANP32A, ANXA2, APLF, APOA1, APOBEC3G, APOE, APOH, APP, ARF1, ARID3A, ARIH1, ATOX1, ATP2B1, ATP7A, ATP7B, ATXN7,
ATXN7L3, B2M, BAD, BAK1, BCL2L1, BCR, BID, BMP2, BMPR1A, BRCA1, BRD2, BRD4, BTC, CAD, CALM1, CAMP, CARTPT, CAST, CBL, CBY1, CCS, CD247, CD2AP, CD4, CD44,
CD5, CD8A, CD99, CDKN1B, CETN2, CFH, CFTR, CHURC1, CIB1, CLIC1, CNR1, COL1A1, COMMD1, COPZ2, CP, CPA2, CR1, CR2, CREBBP, CRK, CRY2, CTDP1, CXCL5, CXCL8, CXCR1,
DBT, DCN, DDX50, DEFB1, DEFB103B, DEFB4A, DEK, DFFA, DHFR, DLAT, DMD, DNAJC24, DOCK1, DPF3, DPH3, DYSF, EEF1B2P2, EGF, EHD1, EIF4B, EIF5, ELAVL1, ELN, ENG, EP300,
EPHA2, ETFA, F11, F12, F7, F8, FABP5, FADD, FAS, FEZ1, FGF2, FN1, GABARAP, GC, GCG, GGPS1, GH1, GIP, GLRX2, GP1BA, GRB7, GRN, GSTT1, GTF2E1, GTF2E2,
GTF2F1, GTF2H2, GTF2H5, H4C16, HAMP, HAPLN1, HBA1, HCK, HFE, HHEX, HMOX1, HNRNPF, HPX, HRAS, HSP90AA1, HSP90AB1, HSPA8, HSPB1, HSPB6, HSPD1, HTT, IAPP, ICAM1, IFNB1, IGF1,
IGFBP2, IGHA1, IGHMBP2, IL1B, IL1RAP, IL33, INSL3, IRS1, ITGA2B, ITGAV, ITGB3, JAG1, KAT2B, KCNH2, KCNMA1, KCTD5, KIRREL1, KLF1, KMT2A, KMT2E, L3MBTL2, LALBA, LAMC1, LCK, LCN1,
LGALS8, LIN7C, LMNA, LTF, MAD2L2, MALT1, MAP2K6, MAPT, MBNL2, MBP, MC4R, MCL1, MDM2, MED25, MFGE8, MIA, MIF, MKI67, MMP1, MMP13, MMP2, MOG, MSMB, MTHFR, MUC5B,
MYC, MYD88, MYOF, MYOT, N4BP2, NDUFA2, NEK6, NIFK, NLRC5, NOD1, NPM1, NRXN1, NUDT1, NUP210, OARD1, OST4, PCNA, PDIA2, PEA15, PGLYRP1, PHPT1, PIN1, PITX2, PLEK, PLG,
PLXNB1, PMCH, PNLIP, POLE2, POLI, POLL, POLR2F, PPARG, PPIL1, PPP1R11, PPP1R12A, PPP1R7, PPP5C, PRG4, PRKDC, PRL, PRPF18, PSMD2, PTBP1, PTGER2, PTGIS, PTK6, PTP4A3, PTPN13, PTPN4,
PTPRK, PUF60, QRFP, RACGAP1, RACK1, RAD23A, RAD23B, RBCK1, REG4, REV1, RLN3, RNF111, RNR2, RNU12-2P, RPLP2, RXRA, S100A14, S100A4, S100A5, S100A9, S100B, SBDS, SCN5A, SCT, SEMG1,
SEPTIN8, SERPINA1, SERPIND1, SETD2, SF3B1, SFTPC, SH3KBP1, SLC1A1, SLC2A4, SMARCA4, SNCA, SNU13, SOD1, SOX4, SPAST, SPP1, SPTA1, SQSTM1, STAM2, STAT1, STC1, SVIL, SVIP, SYVN1, TADA2A,
TBP, TERC, TFF3, TH, THBS1, THRB, TJP1, TNFRSF12A, TNFRSF21, TNFSF13B, TNFSF18, TOP1, TP53, TP63, TREM1, TSG101, TSN, TXNDC12, TXNL1, U2AF1, U2AF2, UBA3, UBE2E1, UBE2G2, UBL7,
UBLCP1, UBQLN1, UBQLN2, UBR5, UBTD2, UBTF, UFM1, USP16, USP33, UTS2R, UXS1, VASP, VCAM1, VCAN, VCP, VDAC1, VDR, VEGFA, VPS4A, VRK1, VSNL1, VTN, VWF, WRN, XCL1,
YWHAG, ZBP1, ZBTB17, ZBTB32, ZFP36
